Organism: Homo sapiens
Source: ChEA3 tissue library, fibroblast
Content: genes co-expressed with the factor in samples of this tissue

Co-expressed genes (300):
IHO1 AC005176.2 PCF11 NSMCE1 LTB4R2 PPP1R14D ABCG5 RP11-691N7.6 SLC35D1 EI24 NDUFA7 SLC27A5 RP11-568K15.1 NSUN3 AP006285.1 AP006285.2 ALDH16A1 TMEM51 RP11-455G16.1 FITM2 RHOG PMPCA TEX11 ELOVL5 PDCD6IPP2
CDH7 QPCTL SPDYE10 DGKA C11orf86 MTERF4 SPDYE9 TM9SF1 TSEN2 RP11-198M15.1 MTND4P30 FLJ42102 SPDYE11 DYDC1 TMPRSS4 CCZ1 RP11-157G21.2 FBXL18 SULT2A1 TMEM213 C1orf210 TRIM56 AGMAT JAKMIP3 RPL30P14
SAG HNRNPA3P5 RP11-169L17.3 NISCH RP4-701O16.5 RPL30P15 ADAM1B AL354828.2 TMC4 MAU2 TMEM139 CYP8B1 TCEA2 SCN1A KLB CRTC1 TLR5 RHOV TPSB2 SOCS7 SLC13A4 RP11-680E19.1 CIBAR1P2 FOXF1 BPIFA2
CTD-3105H18.14 SLC36A3 UBAC2 VIPR2 MLXIPL ECHDC2 TLCD3B RP11-864N7.2 ARAP2 FAM86EP CA14 ZNF430 TBX6 RP11-341D18.5 RPS23P7 RP11-358L22.2 AC009302.2 TPTE2P1 GSTM1 VN1R1 SLC12A3 CYP3A43 SIRPB2 RETREG2 APOA2
ZNF747 ALPP TTF1 MTARC1 SYTL3 ZNF432 GTF2IP11 NR5A2 ANKS3 LAMP3 PIK3C2B GNRHR2 CT45A1 S100P ZSCAN20 RP11-546B8.6 SCARF1 ADH4 PCDHA9 MYLK3 STAP2 BCLAF3 LRRC37A5P CTC-260F20.3 GPR155
ATP1A4 CWC25 RP11-331G2.6 GDA LY9 GNG4 PLA2G2C CMB9-22P13.1 LAT PIGG AL353898.1 PIGR PRSS21 RP11-849H4.2 NCMAP HSPA4L ARHGAP17 GPN2 ODAPH SETD1A SLC19A4P UNC13D GBP6 SGF29 MTCO3P22
MAGEA1 FASTKD5 RSBN1 RBM43 MRPS17 KIAA0586 METTL2B RP11-1223D19.6 CPS1 CYP4F11 SLC60A1 MFAP1 OLR1 ZNRF1 CYP1A1 RP11-507M3.1 MILR1 PRR13 CT83 GAGE12H NCCRP1 MISP RP11-407N17.3 RCBTB2 HTN1
GAGE2A CT45A6 MYO1G CYP4F34P ZNF155 GAGE2E MAOB PDE2A MTCO1P2 WRAP73 ECEL1 NAIF1 TMEM40 SPTLC2 GAGE12J ATF1 ZNF253 RP11-44D5.1 DLEC1 NPAP1P3 CT45A3 PAPOLG GLP2R INAVA SCN3B
CAPS2 KRT80 SAGE1 AKR1A1 PHF6 AK7 LRRC36 ZNF799 GALR1 AQP3 STK16 THAP9 HECW1 RBM23 RP11-752P2.2 FSD1L APH1B TRGC1 ANKRD16 PRSS56 CORO6 TRGC2 MGC2752 ZNF383 TONSL
SERF1B AC016717.1 TMT1A SLC25A24P1 IL18 CT45A5 Z97634.3 ZNF567 ITK C12orf76 CCL28 RP11-730A19.5 DUSP9 KLK10 DCAF5 EVPL KBTBD3 KRT8P8 LINC02210 ZNF629 FOLR1 PCDHB1 SLC47A1 CT45A10 SEC14L4
EXD3 CCNQ WNT10B DSG3 CATSPERG RPS16P9 ZNF785 ANKRD44 FBXO3 FSAF1 RP11-111M22.2 WHAMMP3 NSUN6 RHOF HSCB ANKLE2 ELOCP33 CRYGC ICOSLG CYB5R2 SFT2D3 ZNF549 KRT8 NBPF6 TTLL3
KLRC3 HEATR3 KLRC2 RP11-176H8.1 NECAP2 CXorf38 WDR73 RNFT2 DNAH17 TRIM29 MGAT4C SAA2 SLC6A14 FBXO40 TPD52 EEF1GP1 PPP1R13B SLC7A5 ASPA TSLIG3C CHST13 BDH1 ACTL8 ZBTB8B ZNF74

Transcription factor: ELF3 (E74 like ETS transcription factor 3)
